Organism: Homo sapiens
Source: ChEA3 tissue library, retina
Content: genes co-expressed with the factor in samples of this tissue

Co-expressed genes (300):
PHC3, SPATA6, MAP3K13, NCOA1, AFF1, GIGYF2, PLEKHM3, USF3, ANKRD17, FAM161B, NCOA2, SETD2, PCLO, CLASP1, HIPK1, CCDC191, PER3, ZNF385B, DRC3, ARHGAP32, SGIP1, UBR2, LRRC4C, BRAF, AVL9,
LMLN, ASH1L, SENP2, BICRAL, KAT6A, PCARE, ZNF34, ZNF844, LONRF2, AKNA, FAM76A, ZNF33A, MAP7, ZNF875, CREBRF, EPB41, FAM89A, NDRG2, FBXO3, AAK1, AGAP1, PDZD2, FRY, PIKFYVE, PAIP2B,
ARID2, PREX2, EZH1, MAGI3, DLG2, ZYG11B, CASZ1, WDR17, CNTNAP2, VSTM2A, HERC3, ELMOD1, PRKN, TOGARAM1, ZNF510, BCL2L11, SYT9, ASB8, MTUS1, AFF2, PRDM2, RBSN, ZC3H6, SBF2, DOP1A,
KAT2B, UNC13B, RP11-624J6.2, PDE4DIP, WAC, TMEM108, FAM135A, JMJD1C, HERPUD2, SIK3, KCNB1, ARHGEF11, AKAP11, PCDHAC2, MADD, POU2F1, PROX1, EPB41L2, CNOT4, ANK3, PPM1L, ZNF483, FGD4, VPS36, SYNJ1,
ATXN7, GRAMD1B, ANGEL1, HEY2, ARHGEF9, RNF20, SLC35F1, MXD1, OR13E1P, BLTP1, KMT2E, SMAP2, PAFAH2, DNAJC18, CAMTA1, ZNF652, DIRAS2, MAP2, ATP1B2, FOXO3, PPFIA2, PRPF38A, MXI1, CACNB2, UBN2,
KCNJ10, STRBP, RPRD2, CBLL1, SECISBP2L, CEP126, ZNF398, PHYHIPL, BRD10, UBR3, CYB5D1, ANKH, ZNF331, KCND3, DSCAML1, RABGAP1, DNAJC27, GABRB3, SEC24B, AMIGO1, TRAK1, ZNF549, CCDC66, TUB, KIF1B,
ATP6V0A1, SLC6A11, USP2, SORL1, FAM107A, TMED8, RP11-4K3__A.3, PEX11A, TMCC1, COBLL1, TMEM138, MAGI2, DYNC2I1, PIP5K1B, MEGF11, FBXO36, ESRRG, POU6F1, PLXDC1, ANKS1A, GOLGB1, RORA, DENND5B, PLCD4, GAREM1,
ZNF540, PRKACB, SNAP91, CAMK1D, CSPP1, NTRK2, CIPC, CLMN, TBCCD1, FAM161A, EPB41L5, PPIP5K1, ST18, ABCG4, GLULP5, HEATR5B, USP42, SLC17A7, TACR1, KCNJ3, HYCC2, ICA1L, VPS13D, DNM3, CDKL2,
DNM1, PGBD5, CFAP91, CTD-2245F17.3, HMBOX1, ALMS1, PPP1R9A, SLC12A6, CARF, MAK, ZNF252P, GPATCH11, WSCD2, NECAP1, HIPK2, BBS4, MTMR7, NIM1K, TRMT9B, CFAP418, PCBP3, CDH12, LRRC8B, DHDDS, LYST,
R3HDM2, RAB3IP, NOL4L, SIN3A, LRTM2, PEX5L, ZNF641, PPARGC1B, SYNE2, RUNX1T1, EML6, AK9, MAPDA, CNGB1, FAM234B, ARFGEF1, SLC8A3, FHIP1A, FRMPD1, NR2E3, ADARB2, CRB1, RIC8B, SLITRK2, SETDB2,
FAM222A, PCDHGC4, PROM1, PDE8B, TNRC6C, DRD2, SYT1, RPS27P25, PLA2G4C, ANKS1B, CAPN9, AC026369.1, TTC3P1, COX20, WIPF3, EXD2, LINC01347, RGPD6, PLCXD2, RP11-157G21.2, ABLIM2, CTTNBP2, INO80D, TULP1, KMT2C,
SEPTIN4, SNX27, FRMD3, PWWP2A, TRBV26OR9-2, ARHGEF12, SCAND2P, CDS1, SVOP, PCDHB4, RNF150, RBM33, TNR, DTX1, KIF3A, RP11-23J9.3, ZNF883, TCERG1L, LSAMP, ZNF808, SLC24A2, SORBS2, PACSIN1, MTMR9, ABLIM1

Transcription factor: ARNT (aryl hydrocarbon receptor nuclear translocator)
